Left-to-right shunt
Homo sapiens, Human Phenotype Ontology gene annotations

Pattern of blood flow in the heart that deviates from the normal circuit of the circulatory system from the left side of the heart to the right.

Identifier: HP:0012382
Parent terms: is a Cardiac shunt

Genes with this phenotype in their diseases (11):
- MYH6 (myosin heavy chain 6): Atrial septal defect, ostium secundum type (ORPHA:99103, very frequent)
- TBX20 (T-box transcription factor 20): Atrial septal defect, ostium secundum type (ORPHA:99103, very frequent)
- ACTC1 (actin alpha cardiac muscle 1): Atrial septal defect, ostium secundum type (ORPHA:99103, very frequent)
- GATA4 (GATA binding protein 4): Atrial septal defect, ostium secundum type (ORPHA:99103, very frequent)
- THOC6 (THO complex subunit 6): THOC6-related developmental delay-microcephaly-facial dysmorphism syndrome (ORPHA:363444, occasional)
- GATA6 (GATA binding protein 6): Atrial septal defect, ostium secundum type (ORPHA:99103, very frequent)
- IFT56 (intraflagellar transport 56): biliary, renal, neurologic, and skeletal syndrome (OMIM:619534, 1/1)
- NKX2-5 (NK2 homeobox 5): Atrial septal defect, ostium secundum type (ORPHA:99103, very frequent)
- CITED2 (Cbp/p300 interacting transactivator with ED-rich tail 2): Atrial septal defect, ostium secundum type (ORPHA:99103, very frequent); Atrial septal defect, sinus venosus type (ORPHA:99105, very frequent)
- DBR1 (debranching RNA lariats 1): xerosis and growth failure with immune and pulmonary dysfunction syndrome (OMIM:620510, 1/4)
- TLL1 (tolloid like 1): Atrial septal defect, ostium secundum type (ORPHA:99103, very frequent)
